Set: neutrophil activation (GO:0042119)
Species: Danio rerio
Database: FishEnrichr library GO Biological Process GeneRIF Predicted zscore
Set type: genes predicted for the term from their co-expression with genes already linked to it

Genes (48):
- aicda (activation induced cytidine deaminase)
- asic1a (acid sensing ion channel subunit 1a)
- avpr1ab (arginine vasopressin receptor 1Ab)
- cebpa (CCAAT enhancer binding protein alpha)
- csf3a (colony stimulating factor 3 (granulocyte) a)
- cxcl11.8 (C-X-C motif chemokine ligand 11, tandem duplicate 8)
- cxcr2 (C-X-C motif chemokine receptor 2)
- cybb (cytochrome b-245 beta chain)
- cyp21a2 (cytochrome P450 family 21 subfamily A member 2)
- dnaaf11 (dynein axonemal assembly factor 11)
- egfra (epidermal growth factor receptor a (erythroblastic leukemia viral (v-erb-b) oncogene homolog, avian))
- elovl5 (ELOVL fatty acid elongase 5)
- entpd1 (ectonucleoside triphosphate diphosphohydrolase 1)
- fgf1a (fibroblast growth factor 1a)
- fgf23 (fibroblast growth factor 23)
- fosab (Fos proto-oncogene, AP-1 transcription factor subunit b)
- gcgrb (glucagon receptor b)
- gdnfa (glial cell derived neurotrophic factor a)
- grna (granulin a)
- havcr1 (hepatitis A virus cellular receptor 1)
- hcrt (hypocretin neuropeptide precursor)
- hsp90aa1.2 (heat shock protein 90 alpha family class A member 1, tandem duplicate 2)
- ifng1r (interferon gamma related)
- il1b (interleukin 1, beta)
- inpp5d (inositol polyphosphate-5-phosphatase D)
- LOC100149700
- ly86 (lymphocyte antigen 86)
- mboat4 (membrane bound O-acyltransferase domain containing 4)
- mpeg1.1 (macrophage expressed 1, tandem duplicate 1)
- mpx (myeloid-specific peroxidase)
- msi2b (musashi RNA-binding protein 2b)
- mtf1 (metal-regulatory transcription factor 1)
- mul2 (mitochondrial E3 ubiquitin protein ligase 2)
- nr5a1a (nuclear receptor subfamily 5, group A, member 1a)
- pcdh15a (protocadherin-related 15a)
- pth4 (parathyroid hormone 4)
- ptmaa (prothymosin alpha a)
- ptpn6 (protein tyrosine phosphatase non-receptor type 6)
- reep6 (receptor accessory protein 6)
- rgs2 (regulator of G protein signaling 2)
- scube1 (signal peptide, CUB domain, EGF-like 1)
- sim1a (SIM bHLH transcription factor 1a)
- spi1b (Spi-1 proto-oncogene b)
- tfpi2 (tissue factor pathway inhibitor 2)
- tlr5a (toll-like receptor 5a)
- tmem41b (transmembrane protein 41B)
- tnfb (tumor necrosis factor b (TNF superfamily, member 2))
- tnfrsf1a (tumor necrosis factor receptor superfamily, member 1a)
